GEMIN6
Homo sapiens, miEAA, NPInter mature

microRNAs (18):
hsa-miR-7-1-3p, hsa-miR-629-3p, hsa-miR-513b-5p, hsa-miR-105-3p, hsa-miR-205-3p, hsa-miR-200b-3p, hsa-miR-7-2-3p, hsa-miR-1301-3p, hsa-miR-1305, hsa-miR-1298-5p, hsa-miR-212-3p, hsa-miR-132-3p, hsa-miR-622, hsa-miR-421, hsa-miR-4281, hsa-miR-200c-3p, hsa-miR-429, hsa-miR-513c-5p
